Clitopilus passeckerianus: curated Gene Ontology annotations
Source: UniProt-GOA
Evidence codes: ISS sequence or structural similarity

(2E,6E)-farnesyl diphosphate synthase activity (molecular function, GO:0004337)
- GGPS (Geranylgeranyl pyrophosphate synthase): enables, ISS

dimethylallyltranstransferase activity (molecular function, GO:0004161)
- GGPS: enables, ISS

geranylgeranyl diphosphate synthase activity (molecular function, GO:0004311)
- GGPS: enables, ISS
